Organism: Homo sapiens
Source: Human Protein Atlas (part 3 of 4)

Genes, continued:
- MRNIP: (cell type enhanced, 965977.0 Intensity)
- MRS2: (group enriched, 373713.2 Intensity)
- MRTFB: (cell type enhanced, 10776819.8 Intensity)
- MSANTD1: (cell type enriched, 63816.0 Intensity)
- MSH3: (cell type enhanced, 7248325.8 Intensity)
- MT3: (group enriched, 4306136.6 Intensity)
- MTA1: (cell type enhanced, 23473934.1 Intensity)
- MTCL3: (group enriched, 50208941.8 Intensity)
- MTDH: (cell type enhanced, 95102727.4 Intensity)
- MTMR7: (group enriched, 4194156.9 Intensity)
- MTRF1: (cell type enhanced, 5966056.5 Intensity)
- MTSS2 (MTSS I-BAR domain containing 2): (group enriched, 3051816.3 Intensity)
- MYBBP1A: (cell type enhanced, 59225370.2 Intensity)
- MYO5A: (group enriched, 187406893.3 Intensity)
- MYPOP: (cell type enriched, 199299.9 Intensity)
- MYRF: (group enriched, 16017.1 Intensity)
- MYSM1: (cell type enriched, 16490537.4 Intensity)
- MYT1L (myelin transcription factor 1 like): (cell type enriched, 6094421.0 Intensity)
- N4BP2L2: (cell type enhanced, 790828.5 Intensity)
- NAA20: (cell type enriched, 8193452.2 Intensity)
- NAA25: (cell type enhanced, 3204858.6 Intensity)
- NAA30: (group enriched, 6165540.3 Intensity)
- NAA38 (N-alpha-acetyltransferase 38, NatC auxiliary subunit): (group enriched, 197140.5 Intensity)
- NAA80: (group enriched, 68719.9 Intensity)
- NAB2: (cell type enhanced, 3138101.8 Intensity)
- NACAD (NAC alpha domain containing): (group enriched, 13591246.3 Intensity)
- NACC1: (cell type enhanced, 13046655.1 Intensity)
- NALCN: (group enriched, 310450.1 Intensity)
- NAP1L2: (cell type enriched, 112927.0 Intensity)
- NAP1L3: (cell type enriched, 736733.4 Intensity)
- NAP1L5: (cell type enhanced, 2231295.9 Intensity)
- NAPB (NSF attachment protein beta): (group enriched, 148897065.2 Intensity)
- NAPG: (cell type enhanced, 58854414.0 Intensity)
- NARF: (group enriched, 136786.7 Intensity)
- NAT14: (cell type enhanced, 2023922.6 Intensity)
- NAV3: (cell type enhanced, 266581.9 Intensity)
- NBEA: (cell type enhanced, 29123910.2 Intensity)
- NCALD: (group enriched, 19282105.3 Intensity)
- NCAM1: (group enriched, 231160448.7 Intensity)
- NCAM2: (group enriched, 47767882.5 Intensity)
- NCAN: (group enriched, 57366317.1 Intensity)
- NCAPH2: (group enriched, 426775.9 Intensity)
- NCDN: (group enriched, 209005364.5 Intensity)
- NCEH1: (cell type enhanced, 92286376.3 Intensity)
- NCLN: (group enriched, 64694975.9 Intensity)
- NCOA5: (cell type enhanced, 35381320.7 Intensity)
- NCOA7: (group enriched, 4758553.4 Intensity)
- NCS1: (group enriched, 19550960.3 Intensity)
- NDFIP1: (cell type enriched, 1846852.1 Intensity)
- NDRG4: (group enriched, 12648765.8 Intensity)
- NDST3: (cell type enriched, 49664.6 Intensity)
- NECAB1: (group enriched, 5667686.8 Intensity)
- NECAB2: (group enriched, 32831735.3 Intensity)
- NECAP1: (group enriched, 11399899.1 Intensity)
- NECTIN1: (group enriched, 2500564.4 Intensity)
- NECTIN2: (cell type enhanced, 6174167.9 Intensity)
- NEIL2: (cell type enhanced, 3881441.7 Intensity)
- NELL1: (group enriched, 162914.2 Intensity)
- NELL2: (group enriched, 24420017.7 Intensity)
- NEMF: (cell type enhanced, 29813417.1 Intensity)
- NETO1: (group enriched, 194096.3 Intensity)
- NEURL1: (cell type enhanced, 618816.0 Intensity)
- NEUROD2: (cell type enriched, 1492272.7 Intensity)
- NEXMIF: (cell type enriched, 16679.8 Intensity)
- NF1: (group enriched, 13453559.4 Intensity)
- NFE2L1: (cell type enriched, 29415.1 Intensity)
- NFIX (nuclear factor I X): (cell type enhanced, 6772908.3 Intensity)
- NFX1: (cell type enhanced, 145369.0 Intensity)
- NFXL1: (group enriched, 655104.5 Intensity)
- NGB: (group enriched, 23241.3 Intensity)
- NGEF: (group enriched, 43884246.0 Intensity)
- NGRN: (group enriched, 98395.3 Intensity)
- NHSL2: (group enriched, 851350.4 Intensity)
- NIPA1: (group enriched, 967500.2 Intensity)
- NKD2: (group enriched, 71960.1 Intensity)
- NKIRAS1: (group enriched, 18949012.4 Intensity)
- NKRF: (cell type enriched, 27003708.6 Intensity)
- NLGN1: (group enriched, 381508.8 Intensity)
- NLGN2: (group enriched, 4517437.8 Intensity)
- NLGN3: (group enriched, 4700999.5 Intensity)
- NLGN4X: (group enriched, 315174.8 Intensity)
- NLK: (cell type enriched, 218655.1 Intensity)
- NMNAT2: (cell type enriched, 2384894.7 Intensity)
- NOL11: (cell type enhanced, 4364175.0 Intensity)
- NOL4: (cell type enriched, 7980973.3 Intensity)
- NOL4L: (group enriched, 39975.9 Intensity)
- NOL6: (cell type enhanced, 12104458.4 Intensity)
- NOL8: (cell type enhanced, 1959253.1 Intensity)
- NOLC1: (cell type enhanced, 35723984.0 Intensity)
- NOP56: (cell type enhanced, 192371670.5 Intensity)
- NOP58: (cell type enhanced, 87542474.7 Intensity)
- NOVA1: (cell type enriched, 127290470.8 Intensity)
- NOVA2: (cell type enriched, 64346590.5 Intensity)
- NPAS1: (cell type enriched, 1092882.2 Intensity)
- NPAS2: (cell type enriched, 107558.6 Intensity)
- NPAT: (cell type enhanced, 808550.1 Intensity)
- NPTN: (group enriched, 20992969.5 Intensity)
- NPTX1: (group enriched, 20909784.2 Intensity)
- NPTXR: (group enriched, 12085702.0 Intensity)
- NR1H2 (nuclear receptor subfamily 1 group H member 2): (cell type enhanced, 178324.8 Intensity)
- NR2E1: (cell type enriched, 2126.4 Intensity)
- NR2F1: (cell type enriched, 5246660.2 Intensity)
- NR3C2: (cell type enhanced, 275797.7 Intensity)
- NR4A3: (cell type enhanced, 505488.7 Intensity)
- NRCAM: (group enriched, 47196805.3 Intensity)
- NRGN: (group enriched, 93373949.5 Intensity)
- NRIP3: (group enriched, 730023.7 Intensity)
- NRSN1: (cell type enhanced, 141111.7 Intensity)
- NRXN1 (neurexin 1): (group enriched, 20938990.1 Intensity)
- NRXN2: (group enriched, 4508610.8 Intensity)
- NRXN3: (group enriched, 24468116.2 Intensity)
- NSD1: (group enriched, 105885.8 Intensity)
- NSD3: (cell type enhanced, 6201814.7 Intensity)
- NSG1: (group enriched, 34848.6 Intensity)
- NSG2: (group enriched, 950173.5 Intensity)
- NSMF: (group enriched, 1167608.2 Intensity)
- NT5DC3: (cell type enhanced, 27572867.6 Intensity)
- NTM: (group enriched, 10960431.9 Intensity)
- NTNG2: (group enriched, 510875.9 Intensity)
- NTRK2: (group enriched, 8972687.3 Intensity)
- NUAK1: (group enriched, 2009291.9 Intensity)
- NUCB1: (cell type enhanced, 227701136.9 Intensity)
- NUDCD3: (cell type enhanced, 16163409.2 Intensity)
- NUDT10: (group enriched, 2100129.0 Intensity)
- NUDT11: (group enriched, 489565.3 Intensity)
- NUFIP2: (cell type enhanced, 7338890.7 Intensity)
- NUMBL (NUMB like endocytic adaptor protein): (cell type enhanced, 10918689.2 Intensity)
- NUP153 (nucleoporin 153): (cell type enhanced, 23514252.6 Intensity)
- NUP188: (cell type enhanced, 20986652.9 Intensity)
- NUP35: (cell type enhanced, 3804795.5 Intensity)
- NUP42: (cell type enhanced, 766220.6 Intensity)
- NUP50 (nucleoporin 50): (cell type enhanced, 15125542.4 Intensity)
- NUP98: (cell type enhanced, 177252629.5 Intensity)
- NXPH3: (group enriched, 9075.9 Intensity)
- NXPH4: (cell type enriched, 610110.6 Intensity)
- NXT1: (group enriched, 411935.9 Intensity)
- NYAP1: (group enriched, 226207.0 Intensity)
- NYAP2: (group enriched, 123800.9 Intensity)
- OBI1 (ORC ubiquitin ligase 1): (group enriched, 277306.6 Intensity)
- OGT: (cell type enhanced, 68812385.9 Intensity)
- OLFM1: (group enriched, 5913123.7 Intensity)
- OLFM3: (group enriched, 1958079.5 Intensity)
- OLIG1: (group enriched, 206479.7 Intensity)
- OMG: (group enriched, 23657660.0 Intensity)
- OPCML: (group enriched, 44037746.0 Intensity)
- OPN1SW (opsin 1, short wave sensitive): (cell type enriched, 381085.4 Intensity)
- OR51S1: (cell type enriched, 25824.0 Intensity)
- OSBP2: (group enriched, 999210.9 Intensity)
- OSBPL6: (cell type enhanced, 4554229.5 Intensity)
- OSBPL7: (group enriched, 34837.9 Intensity)
- OTUD5: (group enriched, 63818.3 Intensity)
- OXR1: (group enriched, 68345496.2 Intensity)
- PABIR1: (cell type enhanced, 240186.8 Intensity)
- PABIR2: (group enriched, 252384.7 Intensity)
- PABPC1L2A: (group enriched, 3062564.4 Intensity)
- PABPC1L2B: (group enriched, 3062564.4 Intensity)
- PACSIN1: (group enriched, 190373813.7 Intensity)
- PAF1 (PAF1 component of Paf1/RNA polymerase II complex): (cell type enhanced, 8869265.6 Intensity)
- PAIP2 (poly(A) binding protein interacting protein 2): (group enriched, 290642.2 Intensity)
- PAK1: (group enriched, 31544549.3 Intensity)
- PAK3: (group enriched, 3508729.7 Intensity)
- PAK5: (group enriched, 820080.2 Intensity)
- PAK6: (cell type enhanced, 3970129.6 Intensity)
- PALS2: (cell type enhanced, 43652522.5 Intensity)
- PAPOLG: (cell type enhanced, 209721.9 Intensity)
- PAQR3: (cell type enriched, 19994.4 Intensity)
- PAQR9: (group enriched, 252099.2 Intensity)
- PARD6A: (group enriched, 202979.8 Intensity)
- PARN (poly(A)-specific ribonuclease): (cell type enhanced, 113931073.8 Intensity)
- PARP2: (cell type enriched, 104507.0 Intensity)
- PAXBP1: (cell type enhanced, 1783760.4 Intensity)
- PCBP3: (group enriched, 3292363.9 Intensity)
- PCBP4: (cell type enriched, 38133.5 Intensity)
- PCDH10: (group enriched, 2059133.6 Intensity)
- PCDH17: (group enriched, 783825.5 Intensity)
- PCDH20 (protocadherin 20): (cell type enriched, 159203.3 Intensity)
- PCDH7: (group enriched, 1708722.9 Intensity)
- PCDH8: (cell type enriched, 1038823.1 Intensity)
- PCDH9: (group enriched, 4224845.0 Intensity)
- PCDHA5 (protocadherin alpha 5): (cell type enriched, 6866.4 Intensity)
- PCDHAC2: (group enriched, 978558.8 Intensity)
- PCDHGC4: (group enriched, 918072.6 Intensity)
- PCDHGC5: (group enriched, 823486.4 Intensity)
- PCED1A: (cell type enriched, 13538.3 Intensity)
- PCGF2: (group enriched, 122707.8 Intensity)
- PCGF5: (cell type enhanced, 387961.8 Intensity)
- PCIF1: (cell type enhanced, 5351739.7 Intensity)
- PCLO: (group enriched, 24244370.1 Intensity)
- PCNX3: (cell type enhanced, 170753.7 Intensity)
- PCP4: (group enriched, 6409822.6 Intensity)
- PCP4L1: (group enriched, 1766625.8 Intensity)
- PCSK2: (group enriched, 8653805.6 Intensity)
- PCYT1B: (group enriched, 862080.3 Intensity)
- PDCD11: (cell type enhanced, 58880830.5 Intensity)
- PDE10A: (cell type enhanced, 173593.7 Intensity)
- PDE1A: (group enriched, 21476597.7 Intensity)
- PDE1B: (group enriched, 18506068.2 Intensity)
- PDE2A: (group enriched, 26824847.6 Intensity)
- PDE4B: (group enriched, 1059973.3 Intensity)
- PDXP: (group enriched, 74327730.1 Intensity)
- PDZD4: (group enriched, 255715.7 Intensity)
- PELP1: (cell type enhanced, 23618501.8 Intensity)
- PER1: (group enriched, 1675988.0 Intensity)
- PEX5L: (group enriched, 21387366.5 Intensity)
- PGAP1 (post-GPI attachment to proteins inositol deacylase 1): (cell type enhanced, 18981258.8 Intensity)
- PGAP4: (cell type enhanced, 8282825.8 Intensity)
- PGBD1 (piggyBac transposable element derived 1): (cell type enriched, 824717.5 Intensity)
- PGBD4 (piggyBac transposable element derived 4): (cell type enriched, 1740163.2 Intensity)
- PGBD5 (piggyBac transposable element derived 5): (group enriched, 4879216.4 Intensity)
- PGM2L1 (phosphoglucomutase 2 like 1): (group enriched, 67168843.3 Intensity)
- PHACTR1: (group enriched, 19119814.0 Intensity)
- PHACTR3: (group enriched, 707425.0 Intensity)
- PHC1: (group enriched, 37994.2 Intensity)
- PHC3: (cell type enhanced, 1514656.7 Intensity)
- PHF12: (group enriched, 484875.0 Intensity)
- PHF20L1: (cell type enhanced, 1780035.0 Intensity)
- PHF21A: (group enriched, 333544.4 Intensity)
- PHF24: (group enriched, 79890886.1 Intensity)
- PHLPP1: (cell type enhanced, 636819.3 Intensity)
- PHLPP2: (group enriched, 500901.6 Intensity)
- PHYHIP: (group enriched, 78077363.8 Intensity)
- PHYHIPL: (group enriched, 58828653.2 Intensity)
- PIAS1: (cell type enhanced, 1979331.3 Intensity)
- PIGM: (cell type enhanced, 237230.2 Intensity)
- PIGX: (group enriched, 100228.6 Intensity)
- PIK3IP1: (group enriched, 5241.8 Intensity)
- PINX1: (cell type enriched, 224608.3 Intensity)
- PIP4K2B: (group enriched, 29509595.2 Intensity)
- PIP4P2: (group enriched, 6781650.2 Intensity)
- PIP5K1C: (group enriched, 11209633.9 Intensity)
- PITPNM1 (phosphatidylinositol transfer protein membrane associated 1): (cell type enhanced, 22886318.6 Intensity)
- PITPNM2: (cell type enhanced, 7188398.1 Intensity)
- PITPNM3: (group enriched, 6900633.0 Intensity)
- PIWIL4: (cell type enriched, 12404.7 Intensity)
- PJA2: (cell type enhanced, 1700996.9 Intensity)
- PLA2G6: (group enriched, 1227884.0 Intensity)
- PLBD2: (cell type enhanced, 5691737.4 Intensity)
- PLCB1: (group enriched, 153949137.8 Intensity)
- PLCH2: (group enriched, 1098267.1 Intensity)
- PLD3: (cell type enhanced, 50889924.8 Intensity)
- PLK2: (cell type enriched, 11555.6 Intensity)
- PLPPR3: (cell type enriched, 103188.3 Intensity)
- PLPPR4: (group enriched, 9004642.8 Intensity)
- PLXNA1: (group enriched, 9515882.2 Intensity)
- PLXNA3 (plexin A3): (cell type enhanced, 497618.1 Intensity)
- PMM1: (group enriched, 7890604.5 Intensity)
- PMS1 (PMS1 homolog 1, mismatch repair system component): (group enriched, 2463660.5 Intensity)
- PMS2: (cell type enhanced, 4380125.3 Intensity)
- PNCK: (cell type enhanced, 4260714.7 Intensity)
- PNISR: (cell type enhanced, 3607457.9 Intensity)
- PNMA1: (cell type enriched, 18340546.7 Intensity)
- PNMA2: (cell type enriched, 13020856.6 Intensity)
- PNMA3: (cell type enriched, 6079951.6 Intensity)
- PNMA5: (cell type enriched, 810978.6 Intensity)
- PNMA6A: (cell type enriched, 4607268.8 Intensity)
- PNMA6F: (group enriched, 2725518.0 Intensity)
- PNMA8A (PNMA family member 8A): (cell type enriched, 16570629.9 Intensity)
- PNMA8B: (cell type enriched, 21975534.8 Intensity)
- PNMA8C: (cell type enriched, 4176085.0 Intensity)
- PNN (pinin, desmosome associated protein): (cell type enhanced, 57483770.2 Intensity)
- PNPLA7: (cell type enhanced, 911327.4 Intensity)
- PODXL2: (group enriched, 365942.9 Intensity)
- POLK: (group enriched, 453681.5 Intensity)
- POLL: (cell type enhanced, 300768.4 Intensity)
- POLR3GL (RNA polymerase III subunit GL): (cell type enhanced, 398485.4 Intensity)
- POM121 (POM121 transmembrane nucleoporin): (cell type enhanced, 526620.8 Intensity)
- POM121C: (cell type enhanced, 1756203.1 Intensity)
- POMGNT2: (cell type enhanced, 13897927.8 Intensity)
- POP4: (cell type enhanced, 476379.0 Intensity)
- POP7: (group enriched, 57012.8 Intensity)
- PORCN: (cell type enhanced, 6238732.6 Intensity)
- POT1: (cell type enhanced, 421866.0 Intensity)
- PPEF1: (group enriched, 849790.3 Intensity)
- PPFIA2: (group enriched, 23688507.1 Intensity)
- PPFIA3: (group enriched, 25787509.8 Intensity)
- PPFIA4: (group enriched, 2256813.0 Intensity)
- PPHLN1: (cell type enhanced, 1802055.7 Intensity)
- PPIG: (cell type enhanced, 2043615.9 Intensity)
- PPIP5K1: (cell type enhanced, 1229412.5 Intensity)
- PPM1E: (group enriched, 11291135.3 Intensity)
- PPM1J: (group enriched, 821359.6 Intensity)
- PPM1L: (cell type enhanced, 20632368.1 Intensity)
- PPP1R1B: (group enriched, 648628.8 Intensity)
- PPP1R37: (cell type enhanced, 2255927.6 Intensity)
- PPP2CB: (cell type enhanced, 58652700.9 Intensity)
- PPP2R2C: (group enriched, 968190.0 Intensity)
- PPP2R5B: (group enriched, 10699886.9 Intensity)
- PPP2R5E: (group enriched, 9742612.6 Intensity)
- PPP3CA: (group enriched, 114717663.1 Intensity)
- PPP3CB: (group enriched, 165051974.0 Intensity)
- PPP3R1 (protein phosphatase 3 regulatory subunit B, alpha): (group enriched, 55792782.0 Intensity)
- PPT1: (group enriched, 29174266.8 Intensity)
- PRAF2: (cell type enhanced, 26509200.8 Intensity)
- PRDM10: (group enriched, 271823.3 Intensity)
- PRDM11: (cell type enriched, 391130.6 Intensity)
- PRDM15: (group enriched, 225887.1 Intensity)
- PRDM8: (cell type enriched, 110543.2 Intensity)
- PRELID1: (group enriched, 4348389.5 Intensity)
- PRELID3A: (group enriched, 5285.2 Intensity)
- PREPL: (group enriched, 35345059.4 Intensity)
- PRICKLE1: (group enriched, 82013.5 Intensity)
- PRICKLE2 (prickle planar cell polarity protein 2): (cell type enhanced, 368505.5 Intensity)
- PRKACB (protein kinase cAMP-activated catalytic subunit beta): (group enriched, 8413804.4 Intensity)
- PRKACG: (cell type enhanced, 6145885.5 Intensity)
- PRKAR1B: (group enriched, 33198562.7 Intensity)
- PRKCE: (group enriched, 18747478.0 Intensity)
- PRKCG: (group enriched, 25874316.3 Intensity)
- PRKRA: (cell type enriched, 92997069.2 Intensity)
- PRMT8: (group enriched, 3624592.5 Intensity)
- PRNP: (group enriched, 12007049.0 Intensity)
- PRP4K: (cell type enhanced, 19681481.0 Intensity)
- PRPF38A: (cell type enhanced, 8913808.0 Intensity)
- PRPF40B: (cell type enhanced, 3655028.7 Intensity)
- PRR12: (cell type enhanced, 1149623.1 Intensity)
- PRR36: (group enriched, 3553636.8 Intensity)
- PRRC2A: (cell type enhanced, 12484657.4 Intensity)
- PRRC2B: (cell type enhanced, 2779558.9 Intensity)
- PRRG3: (cell type enriched, 116251.8 Intensity)
- PRRT1: (group enriched, 3400145.9 Intensity)
- PRRT2: (group enriched, 24357225.0 Intensity)
- PRRT3: (group enriched, 3867224.0 Intensity)
- PSAP: (cell type enhanced, 90006426.2 Intensity)
- PSD: (group enriched, 6556079.8 Intensity)
- PSD2: (group enriched, 618325.9 Intensity)
- PSD3 (pleckstrin and Sec7 domain containing 3): (group enriched, 113828672.0 Intensity)
- PSIP1: (cell type enhanced, 94546471.6 Intensity)
- PSPC1: (cell type enhanced, 159320964.5 Intensity)
- PSRC1: (group enriched, 590636.7 Intensity)
- PTBP2: (group enriched, 46030641.8 Intensity)
- PTGDS: (group enriched, 2773972.2 Intensity)
- PTGS2: (cell type enriched, 379703.7 Intensity)
- PTOV1: (cell type enriched, 445707.0 Intensity)
- PTP4A1: (cell type enhanced, 316243.6 Intensity)
- PTPDC1: (group enriched, 235212.8 Intensity)
- PTPN5: (group enriched, 5048525.9 Intensity)
- PTPRD: (group enriched, 5958474.4 Intensity)
- PTPRS: (group enriched, 9917297.0 Intensity)
- PTPRT: (group enriched, 1246925.0 Intensity)
- PTS: (cell type enhanced, 335555.8 Intensity)
- PUM1: (cell type enhanced, 18133896.7 Intensity)
- PURA: (cell type enriched, 317944913.1 Intensity)
- PURB: (cell type enhanced, 19107319.7 Intensity)
- PURG: (cell type enriched, 6936568.2 Intensity)
- PWP2: (cell type enhanced, 20209229.0 Intensity)
- PWWP3B: (cell type enriched, 954120.7 Intensity)
- PYGO2: (cell type enhanced, 396803.1 Intensity)
- QRICH1: (cell type enhanced, 4344000.1 Intensity)
- QSOX2: (group enriched, 4060454.1 Intensity)
- QTMAN: (cell type enhanced, 723534.3 Intensity)
- QTRT2 (queuine tRNA-ribosyltransferase accessory subunit 2): (cell type enriched, 39331271.2 Intensity)
- R3HDM1: (group enriched, 45362.8 Intensity)
- R3HDM2: (group enriched, 4106210.9 Intensity)
- RAB11FIP4: (group enriched, 299527.4 Intensity)
- RAB2B (RAB2B, member RAS oncogene family): (group enriched, 1043244.7 Intensity)
- RAB33A: (group enriched, 2953491.6 Intensity)
- RAB36: (group enriched, 240849.1 Intensity)
- RAB39B: (cell type enhanced, 2783620.8 Intensity)
- RAB3A: (group enriched, 49240398.2 Intensity)
- RAB40B: (cell type enhanced, 716823.7 Intensity)
- RAB40C: (group enriched, 18049.5 Intensity)
- RAB4B (RAB4B, member RAS oncogene family): (cell type enhanced, 4591306.0 Intensity)
- RAB6B: (group enriched, 12003892.9 Intensity)
- RABAC1: (cell type enhanced, 598532.7 Intensity)
- RADX: (group enriched, 179026.0 Intensity)
- RAI1: (group enriched, 367961.0 Intensity)
- RALGAPA1: (cell type enhanced, 10050654.8 Intensity)
- RALGPS1: (cell type enhanced, 234754.0 Intensity)
- RALGPS2: (group enriched, 4646073.7 Intensity)
- RALYL: (cell type enhanced, 48933278.0 Intensity)
- RAMAC (RNA guanine-7 methyltransferase activating subunit): (group enriched, 160432.3 Intensity)
- RANBP2: (cell type enhanced, 96722170.0 Intensity)
- RANBP6: (cell type enhanced, 7085613.6 Intensity)
- RANBP9: (cell type enriched, 4144772.3 Intensity)
- RAP1GAP: (cell type enhanced, 20783618.6 Intensity)
- RAP1GAP2 (RAP1 GTPase activating protein 2): (group enriched, 6393513.9 Intensity)
- RAP1GDS1: (group enriched, 98141118.8 Intensity)
- RAP2A: (group enriched, 14708629.4 Intensity)
- RAPGEF2: (group enriched, 8742554.3 Intensity)
- RAPGEF4: (group enriched, 3153774.9 Intensity)
- RAPGEF5: (group enriched, 1173995.7 Intensity)
- RAPGEFL1: (group enriched, 889023.7 Intensity)
- RASGEF1A: (group enriched, 140572.0 Intensity)
- RASGEF1B (RasGEF domain family member 1B): (group enriched, 5782.7 Intensity)
- RASGRF2: (group enriched, 7227838.0 Intensity)
- RASGRP1 (RAS guanyl releasing protein 1): (group enriched, 348047.6 Intensity)
- RASL10A: (cell type enriched, 31559.6 Intensity)
- RBBP6: (cell type enhanced, 2142038.8 Intensity)
- RBFOX1: (cell type enriched, 2209484.7 Intensity)
- RBFOX2: (group enriched, 649579.6 Intensity)
- RBFOX3: (cell type enriched, 50933300.2 Intensity)
- RBM10: (cell type enhanced, 20794038.1 Intensity)
- RBM11: (cell type enriched, 1733434.1 Intensity)
- RBM12B: (cell type enhanced, 77321867.6 Intensity)
- RBM14: (cell type enhanced, 149418477.1 Intensity)
- RBM15: (cell type enhanced, 26215750.4 Intensity)
- RBM15B (RNA binding motif protein 15B): (cell type enhanced, 9494531.3 Intensity)
- RBM17: (cell type enhanced, 28248749.4 Intensity)
- RBM19: (cell type enhanced, 2348120.5 Intensity)
- RBM22: (cell type enhanced, 4130929.3 Intensity)
- RBM25: (cell type enhanced, 35906941.8 Intensity)
- RBM26: (cell type enhanced, 19339322.4 Intensity)
- RBM33: (cell type enhanced, 1968016.7 Intensity)
- RBM34: (cell type enhanced, 9291730.6 Intensity)
- RBM4: (cell type enhanced, 56921895.8 Intensity)
- RBM45: (cell type enhanced, 823829.3 Intensity)
- RBM4B: (cell type enhanced, 1641301.7 Intensity)
- RBM5: (cell type enhanced, 4666679.3 Intensity)
- RBM6: (cell type enhanced, 5658432.6 Intensity)
- RBMX: (cell type enhanced, 257803026.6 Intensity)
- RBMX2: (cell type enhanced, 1245640.2 Intensity)
- RBMXL1: (group enriched, 509561.4 Intensity)
- RC3H1: (cell type enhanced, 708896.9 Intensity)
- RC3H2: (cell type enriched, 4374378.7 Intensity)
- RCAN2: (group enriched, 30007.4 Intensity)
- RCN2: (cell type enhanced, 99599455.1 Intensity)
- RCOR3: (cell type enhanced, 1979544.9 Intensity)
- REDIC1: (group enriched, 14722.8 Intensity)
- REEP1: (group enriched, 2003503.0 Intensity)
- REEP2: (group enriched, 12903726.9 Intensity)
- RELL2: (group enriched, 490956.1 Intensity)
- RETREG1: (cell type enhanced, 397693.2 Intensity)
- REXO4: (cell type enhanced, 253323.9 Intensity)
- RFX3: (group enriched, 826809.9 Intensity)
- RGMA: (group enriched, 135031.9 Intensity)
- RGS4: (cell type enriched, 4912.4 Intensity)
- RGS6: (group enriched, 10528810.4 Intensity)
- RGS7: (group enriched, 20262049.8 Intensity)
- RGS7BP: (group enriched, 2151049.1 Intensity)
- RGS8: (cell type enriched, 12018.9 Intensity)
- RHBDD2: (cell type enhanced, 7165155.5 Intensity)
- RHBDD3: (group enriched, 492382.3 Intensity)
- RHOB: (group enriched, 4417640.6 Intensity)
- RIC3: (cell type enriched, 550780.7 Intensity)
- RIMBP2: (group enriched, 2622110.2 Intensity)
- RIMS3: (group enriched, 4697009.8 Intensity)
- RIMS4: (group enriched, 2065542.0 Intensity)
- RIOX1: (cell type enhanced, 8786648.8 Intensity)
- RIT2: (group enriched, 4446863.1 Intensity)
- RLIG1 (RNA 5'-phosphate and 3'-OH ligase 1): (cell type enhanced, 915461.6 Intensity)
- RLIM: (group enriched, 1184331.8 Intensity)
- RNASEH1: (cell type enriched, 207009.3 Intensity)
- RNF10: (cell type enriched, 17258.3 Intensity)
- RNF112: (cell type enriched, 1707133.0 Intensity)
- RNF115: (cell type enriched, 27716.1 Intensity)
- RNF121: (cell type enriched, 7215.2 Intensity)
- RNF126: (cell type enhanced, 828521.7 Intensity)
- RNF13: (cell type enhanced, 119110.9 Intensity)
- RNF139: (group enriched, 1666087.8 Intensity)
- RNF146: (cell type enhanced, 66249.6 Intensity)
- RNF157: (cell type enriched, 309518.0 Intensity)
- RNF167: (group enriched, 159569.8 Intensity)
- RNF169: (cell type enhanced, 571969.8 Intensity)
- RNF175: (cell type enriched, 16455.3 Intensity)
- RNF187: (group enriched, 39883.4 Intensity)
- RNF220: (cell type enhanced, 5430683.0 Intensity)
- RNF41: (group enriched, 618393.0 Intensity)
- RNF6: (cell type enriched, 85783.7 Intensity)
- RNF8: (cell type enriched, 159168.4 Intensity)
- RNFT2 (ring finger protein, transmembrane 2): (cell type enriched, 1079295.5 Intensity)
- RNGTT (RNA guanylyltransferase and 5'-phosphatase): (cell type enhanced, 2624696.5 Intensity)
- RNMT: (cell type enhanced, 8418863.6 Intensity)
- ROBO2: (group enriched, 290859.0 Intensity)
- ROGDI: (group enriched, 12070560.5 Intensity)
- RORA: (cell type enriched, 17945.0 Intensity)
- RORB: (cell type enriched, 167421.1 Intensity)
- RPF1: (cell type enhanced, 1014604.5 Intensity)
- RPH3A (rabphilin 3A): (group enriched, 20276077.6 Intensity)
- RPL26L1: (cell type enhanced, 975484.2 Intensity)
- RPL7L1: (cell type enhanced, 5304237.8 Intensity)
- RPLP1: (cell type enhanced, 180578.6 Intensity)
- RPS6KA4: (cell type enhanced, 16614280.9 Intensity)
- RPS6KA5: (cell type enhanced, 7869048.9 Intensity)
- RPS6KC1: (cell type enhanced, 3926268.4 Intensity)
- RPUSD3: (cell type enhanced, 443230.0 Intensity)
- RRAGB: (cell type enhanced, 4511942.0 Intensity)
- RRP12 (ribosomal RNA processing 12 homolog): (cell type enhanced, 32148338.4 Intensity)
- RRP36: (cell type enhanced, 789024.4 Intensity)
- RRP7A: (cell type enhanced, 1671960.6 Intensity)
- RSRC1: (cell type enhanced, 1372167.7 Intensity)
- RSRC2: (cell type enhanced, 4582645.5 Intensity)
- RTEL1: (group enriched, 131857.5 Intensity)
- RTL10: (cell type enriched, 51308.7 Intensity)
- RTL8A: (cell type enriched, 83578.6 Intensity)
- RTL8C (retrotransposon Gag like 8C): (cell type enhanced, 3670029.5 Intensity)
- RTN1: (group enriched, 40613976.5 Intensity)
- RTN4R: (group enriched, 1684416.9 Intensity)
- RTN4RL1: (group enriched, 710696.4 Intensity)
- RTN4RL2: (group enriched, 4288747.0 Intensity)
- RTP1: (group enriched, 549916.6 Intensity)
- RUFY3: (group enriched, 82927026.8 Intensity)
- RUNDC3A: (group enriched, 17335108.9 Intensity)
- RUNDC3B: (group enriched, 773616.6 Intensity)
- RUNX1T1: (cell type enriched, 194358.9 Intensity)
- RWDD2A: (cell type enhanced, 4015183.7 Intensity)
- RYR3: (group enriched, 7161695.1 Intensity)
- SAFB: (cell type enhanced, 39703781.1 Intensity)
- SAFB2: (cell type enhanced, 55212088.6 Intensity)
- SALL2: (cell type enhanced, 364523.9 Intensity)
- SAMD12 (sterile alpha motif domain containing 12): (cell type enriched, 62596.9 Intensity)
- SAMD14 (sterile alpha motif domain containing 14): (group enriched, 902933.5 Intensity)
- SAMD4A: (cell type enhanced, 311617.9 Intensity)
- SAMD8: (cell type enriched, 760378.8 Intensity)
- SANBR: (group enriched, 42914.0 Intensity)
- SAP30: (group enriched, 121710.8 Intensity)
- SAP30BP: (cell type enhanced, 3997650.2 Intensity)
- SARAF: (cell type enhanced, 4735341.6 Intensity)
- SATB1: (group enriched, 5701863.7 Intensity)
- SATB2: (group enriched, 4878818.4 Intensity)
- SC5D: (group enriched, 646102.6 Intensity)
- SCAF1: (cell type enhanced, 3311043.0 Intensity)
- SCAI: (group enriched, 31578807.9 Intensity)
- SCAP: (cell type enhanced, 2610502.6 Intensity)
- SCAPER: (cell type enhanced, 1515204.6 Intensity)
- SCD5: (cell type enhanced, 1242183.8 Intensity)
- SCG2: (group enriched, 16428190.5 Intensity)
- SCMH1 (Scm polycomb group protein homolog 1): (group enriched, 11949.0 Intensity)
- SCN1A: (group enriched, 210537.9 Intensity)
- SCN2B: (group enriched, 811232.4 Intensity)
- SCN3A: (group enriched, 1148716.1 Intensity)
- SCN3B: (group enriched, 1036474.3 Intensity)
- SCN8A: (group enriched, 1225363.0 Intensity)
- SCN9A: (group enriched, 33180.1 Intensity)
- SCRN1: (group enriched, 41961184.2 Intensity)
- SCRT1: (cell type enriched, 1385276.6 Intensity)
- SDAD1: (cell type enhanced, 15466857.9 Intensity)
- SDF2: (cell type enriched, 4068851.5 Intensity)
- SEC14L5: (cell type enriched, 357979.4 Intensity)
- SEC22A: (cell type enriched, 392590.1 Intensity)
- SEC61A2: (cell type enriched, 7050600.3 Intensity)
- SEH1L: (cell type enhanced, 6026495.5 Intensity)
- SEL1L: (group enriched, 21185084.9 Intensity)
- SELENOI: (group enriched, 346619.0 Intensity)

Gene class: Elevated expression in Neurons (cell type (protein))
